Transcription factor: HIF3A (hypoxia inducible factor 3 subunit alpha)
Species: Homo sapiens
Database: ChEA3 tissue library, liver
Content: genes co-expressed with the factor in samples of this tissue

Co-expressed genes (300):
MANBA COL4A5 ARID3A MAGED1 ZNF204P IGSF3 TENT5B MAGED2 MORF4L2 INSM1 ASAP3 CNKSR1 FAM181B VANGL2 COL4A6 KCNK12 APOOP4 IGF2BP2 ACAP3 MAGED4B DSC2 GUCY2D EBF4 ADAMTSL5 NTF4
MERTK IRX2 RHOBTB2 ALOX15B SRC CIB2 DAGLA PRR15 SSXP10 LCN9 LRRC1 PI4KAP2 ZNF415 FLRT3 SPINT1 LRRC41 TM9SF4 SUCO PRSS46P ZDHHC7 FUT8 DNASE1 OVOL2 FMOD CCDC8
CASK KDM5C TBC1D3K C1QL2 MOV10 ADAMTS6 FBLIM1 OVCH2 RAB3D KCNMB4 CDON ESRP1 EFNB2 PKDCC CLDN6 DOCK3 ATXN7L3 MDFI PLEKHG6 VSTM5 PTPRM LMTK3 RP11-642E20.3 CUL7 SSTR4
CDC42BPG LHFPL2 USP11 GBF1 GABRP NEDD4L AFP PVR CTD-2331H12.5 ZNF607 PLD3 ITM2C IRX2-DT F11R SLC25A36 ZNF391 SLC12A4 GGT3P APBB1 SMARCA1 KHNYN RPRM DDOST MFAP2 TRIP10
AP1G2 GALNT13 COG6 C8orf58 TNFRSF10B PRR23D2 TEAD3 CYMP SLC1A3 OLFML3 ZNF614 PDIA3 CPXM2 WWC3 SEC31A UBE2Q2 SPINK1 PAQR7 EDA2R KDM5B THBS3 PAPSS1 PLEKHH1 ADGRF4 GOLGA8A
ZNF702P RP5-944M2.4 COL3A1 POU3F1 RP11-393M18.5 GRAMD2A NEU1 ZNF761 P3H2 HS6ST2 PRR23D1 PRDM16 RP5-981L23.2 CGB7 JPH2 NAP1L4P1 DSC3 SKP2 ZNF160 OR2T10 OR7C1 STXBP6 PDIA6 P2RY6 MOB3B
SOS1 BCORL1 SLC27A6 ZBTB40 MYRFL STX3 RP11-420K14.1 FAM174B FLRT2 NRCAM VTCN1 PLCD1 HNRNPA1P27 GRHL2 VN1R51P DMRTC1B ZNF223 IGF2BP1 MPZL1 GOLM1 CERCAM LGI4 GNB3 LAMB2 ZFP42
NLRP2 GCNT1 CDH10 GLG1 CCNG2 DRAXINP1 CAPRIN2 NSG1 LSS COL5A1 CCDC120 AC234582.2 B4GALT4 FAM219A BNIPL TNNT3 CDK16 PGAP6 ENTPD4 GAS2L1P2 GFPT1 NSUN7 ZNF320 ZNF211 ABCC10
TRIM6 HIC2 ADAM2 SACK1B RP5-1187M17.10 TMED3 MOGS CRELD1 ZNF558 S100A13 KRT223P FAM9A NYNRIN IRX1 NKPD1 MEX3C SLC1A6 REEP1 YIPF2 PLAG1 PTK7 EFS CDKN1C GPC3 GGTLC5P
ZNF827 WNT5A ASXL1 RNF224 ZMYM3 ACLY SALL4 EPHB4 ASB12 SLIT3 GALNT7 AK4 KRTDAP SLC9D1 DUOXA1 C1orf116 TMTC2 PRKCSH RP11-350D17.3 P3H1 HOOK3 WSB1 RPL29P19 CALR POLI
MAGED4 BEX4 TCAF1 FYRD1 CDX2 GNAS PLXNA3 CDS1 UPK2 LAMA1 PWWP3B TYRO3 FAR1 TSPYL3 PNMT CMTM4 MBD1 FOSL2 GGA2 KPNA3 SLITRK6 SEMA4C PHKA1 ATP7B SEMA6D
AC004870.5 ZSCAN4 TCEAL3 SLC2A1 MB21D2 RPN2 ROR2 HSPA5 KLK3 CITED2 NRDC HSP90B1 DUSP13B AC087650.1 RBM11 DHX32 GPX7 HOOK2 CXCL17 NRXN3 MFGE8 FLNB RTL9 ALPK3 POFUT2
